microRNA set: Enc1
Species: Mus musculus
Database: miEAA, miRTarBase mature

microRNAs (5):
mmu-miR-19b-3p mmu-miR-223-3p mmu-miR-30e-5p mmu-miR-340-5p mmu-miR-7b-5p
